PD242178
Homo sapiens, Probes & Drugs

Targets (6):
- ALDH1A1 (aldehyde dehydrogenase 1 family member A1): biochemical pActivity 6.5
- MAPT (microtubule associated protein tau): biochemical pActivity 4.7
- KMT2A (lysine methyltransferase 2A): biochemical pActivity 5.05
- RORC (RAR related orphan receptor C): biochemical pActivity 4.45
- SIGMAR1 (sigma receptor chaperone 1): biochemical pActivity 6.22
- AMPC: biochemical pActivity 4.65
